# Bowed forearm bones

Organism: Homo sapiens
Source: Human Phenotype Ontology gene annotations

A bending or abnormal curvature affecting either the radius, the ulna, or both.

Genes with this phenotype in their diseases (2):
- CILK1 (ciliogenesis associated kinase 1): endocrine-cerebro-osteodysplasia syndrome (OMIM:612651, 6/6)
- GNPNAT1 (glucosamine-phosphate N-acetyltransferase 1): rhizomelic dysplasia, Ain-Naz type (OMIM:619598, 1/1)

Further genes annotated to more specific terms (36):
LBR, MMP13, TMEM67, PRKG2, SLC26A2, CHST3, WNT7A, IHH, IFT43, GDF5, B3GALT6, VPS35L, TBX5, SCARF2, P3H1, RBM8A, FLNA, GLI3, SHOX, RECQL4, TRPV4, NPR2, FLNB, ROR2, PCNT,
LAMA5, COL2A1, CCN2, FGFR2, POR, COL11A1, B2M, FGFR3, HOXA11, FGF23, RIPK4

Identifier: HP:0003956
Parent terms: is a Bowing of the arm; is a Abnormal forearm bone morphology
Child terms with annotated genes: Radial bowing (27); Ulnar bowing (21)
